methyltransferase cap2 activity
Danio rerio, Gene Ontology annotations

Catalysis of the reaction: a 5'-end (N(7)-methyl 5'-triphosphoguanosine)-(2'-O-methyl-ribonucleoside)-(ribonucleotide) in mRNA or snRNA + S-adenosyl-L-methionine = a 5'-end (N(7)-methyl 5'-triphosphoguanosine)-(2'-O-methyl-ribonucleoside)-(2'-O-methyl-ribonucleotide) in mRNA or snRNA + S-adenosyl-L-homocysteine + H+. This activity catalyzes the methylation of the ribose on the second transcribed nucleotide of mRNAs and snRNAs.

Identifier: GO:0120550
Synonyms: cap2-MTase activity
Parent terms: is a O-methyltransferase activity; is a RNA methyltransferase activity
Aspect: molecular function
Evidence codes: IEA electronic annotation; ISS sequence or structural similarity

Genes annotated directly (1):
- cmtr2 (cap methyltransferase 2): enables, IEA; ISS
